Transcription factor: HOXA9 (homeobox A9)
Species: Homo sapiens
Database: ChEA3 tissue library, breast
Content: genes co-expressed with the factor in samples of this tissue

Co-expressed genes (300):
TMEM178A, HOXA2, IHH, MLNR, XTBD1P2, KLHL14, PRSS3P3, PITX2, OR10AD1, MTCO1P35, A3GALT2, FAM25EP, AC018717.2, RP11-3L10.3, OR4C1P, RP11-408E5.6, RP11-419L9.1, RP11-679I18.4, CTC-479C5.6, RP11-137P24.5, ZNF861P, CFAP144P2, ATP6V0E1P2, RP11-97O12.3, RP11-405F3.2,
MTND4LP24, RPSAP57, HNRNPA1P20, RP11-173E2.1, MBD3L4, OR10R3P, TAAR6, KHDC1P1, PNMA6A, FBLL1, OR10C1, OR8A2P, HDGFL1, LYZL1, RP11-49K24.5, FAM90A11, OR6D1P, RBAK-RBAKDN, HNRNPA1P35, CEACAMP6, HES3, OR5AU1, FAM181A, HNRNPA1P2, OR5P3,
PROP1, RP11-710E1.1, PRAMEF8, GSX2, GDF6, OR7E66P, AC023908.1, RPS3P7, OR7E104P, RP11-18B16.1, LONRF2P2, GSTA10P, BHLHA9, MAGEB18, UCN3, RP4-631H13.5, UGT1A2P, ZNHIT1P1, MBD3L3, GPX5, SLC32A1, RP11-941H19.1, OR4C49P, XXBAC-B33L19.15, SLC25A45,
PSMC1P4, RPL5P7, ZIC3, CRTC2, RP1-292L20.2, U40455.1, SHISA6, INO80B, NUTF2P8, CRIPTOP5, RP11-565J7.1, RP11-790I12.6, AE000658.25, RP11-107G24.3, ADAM20P3, KIF5A, OR1N2, OR5M2P, CH17-184J24.1, OR6C1, HNRNPA3P7, OR8A3P, LIN9, OR7E83P, IQCC,
RP11-812D23.1, HOXA10, RP3-465N24.5, AC007394.3, SMPD4P2, OR56A3, TRBV12-3, RPL12P10, OR2L5, OR6E1P, RP11-693J15.3, CDK7P1, HNRNPA1P4, RP11-158I3.1, MRGPRE, VDR, RP11-64K12.1, HNRNPA1P51, HHATL, RP11-53I6.1, RP11-851M3.1, RP11-19N8.2, SPATA31A1, RP11-10G12.2, SYNDIG1L,
NACAP7, SYNDIG1, DUS2, OR7E41P, SNAP91, GNB3, NXF3, MIA-RAB4B, RP11-5A11.1, OR4A1P, RP11-411B10.8, RP11-22C11.1, SLC6A13, KRT8P43, TRIM62, SPCS2P3, RP11-500M8.6, CTRB1, CRNN, MTND1P28, OR52M1, PRAMEF6, CYP11B1, CTD-2224J9.8, MTND2P14,
IGKV1OR-2, MYH7B, IFNA7, PRAMEF22, RBM22P6, RP11-568J23.1, TGIF2P1, HNRNPLP1, OR8B9P, FKBP4P6, RPSAP14, C6orf47, GUSBP4, GIT2, AC011406.2, CTB-88F18.2, AP000361.2, RPRML, GAPDHP26, ATXN7L3, RP5-994D16.12, RP11-288K12.1, GPR31, MSANTD2P1, RPSAP2,
EID2B, GAREM2, CDH17, USP17L13, CACNG7, AC006483.5, TLR12P, SPATA31A3, C8G, ITM2C, TEKT2, CACNG2, BNIP3P39, TPO, PRAMEF18, ST8SIA3, TMEM222, DNM1P31, PPP1R14D, MTNR1A, SPEG, AC004159.1, U82695.5, RP11-388K12.3, FAM32BP,
SNX6P1, HMGA2, RP11-163O19.11, B3GAT2, LRFN2, MUS81, SUMO2P14, ADORA3, RP11-89K11.1, ATP2A3, GGTLC2, PDPN, ZNF589, RNASE9, AP000357.4, TUBB8P4, SPMIP3, ARK2C, FAM90A26, RP11-163O19.8, TUBBP1, RP11-104C4.2, THAP12P9, RP1-202I21.3, SEMA3D,
SDR9C7, PRAMEF5, TRBV7-9, PSMD4P1, ZXDA, IGKV1OR9-2, GZMH, HLA-H, SLC45A4, SSTR3, NPHS1, GTPBP1, FTLP1, GLS2, SNAP23P1, TRPC6, POU3F3, RP11-53M11.5, IGKV3D-31, DAPK1, OR7C1, PPP1R17, MTND4P5, COL26A1, ACTR3BP3,
NUS1P2, DNM1P30, FAM27B, SIAH1, MTND5P15, ZNF750, RPL9P25, NOXRED1, TNRC18P3, SPAG11B, DCAF12L2, FGF17, RP11-190C22.1, ALDH1A1, UROD, RP11-140L24.3, CH507-154B10.3, TNNC1, STAR, TSLIG2, VN1R96P, ARSL, SOX17, PLS3, TRIM71,
RP13-644M16.5, RARB, KRT32, ADGRL2, C1QTNF2, RP11-403I13.4, SINHCAF, UBOX5, AQP6, MESP2, AC098826.4, RP11-536P16.5, GUCA2B, GOT1, SMIM43, CTD-2102P23.1, MGAT3, ARHGEF33, GNAI1, CH17-13I23.3, RP11-22N12.2, RP1-20N18.10, OR4K3, NHERF4, KERA
